Compound: adenine
Species: Homo sapiens
Database: DSigDB
Evidence: PubChem bioassay activity

Targets (2):
- HSPB1 (heat shock protein family B (small) member 1): Ratio Potency (uM) 33.4889 uM
- HTT (huntingtin)
